PD231535
Homo sapiens, Probes & Drugs

Targets (9):
- TSHR (thyroid stimulating hormone receptor): biochemical pActivity 5.2
- HSD17B10 (hydroxysteroid 17-beta dehydrogenase 10): biochemical pActivity 4.6
- ALDH1A1 (aldehyde dehydrogenase 1 family member A1): biochemical pActivity 4.65
- KMT2A (lysine methyltransferase 2A): biochemical pActivity 4.75
- KDM4E (lysine demethylase 4E): biochemical pActivity 4.8
- MEN1 (menin 1): biochemical pActivity 4.75
- HPGD (15-hydroxyprostaglandin dehydrogenase): biochemical pActivity 4.85
- RORC (RAR related orphan receptor C): biochemical pActivity 5.55
- NPSR1 (neuropeptide S receptor 1): biochemical pActivity 5.8
